Organism: Danio rerio
Source: FishEnrichr library Anatomy GeneRIF Predicted zscore
Set type: genes predicted for the term from their co-expression with genes already linked to it

Genes (32):
and1 ascl1b col4a5 col4a6 crabp2a dbx1b dla dld fgf4 fras1 frem2a frem3 gli1 greb1 her8a hoxd4a isl2a neurog1 notch3 pou3f2b prdm12b ptch2 sgca smo sox11a
sox2 sox21a stac3 tfap2c thbs4b vangl2 znf503

Gene list: post-vent region
